GO term: regulation of double-strand break repair via nonhomologous end joining
Species: Saccharomyces cerevisiae S288C
Database: Gene Ontology annotations
Description: Any process that modulates the frequency, rate or extent of double-strand break repair via nonhomologous end joining.
Identifier: GO:2001032
Synonyms: regulation of NHEJ
Parent terms: is a regulation of double-strand break repair
Regulates: regulates double-strand break repair via nonhomologous end joining
Child terms with annotated genes: negative regulation of double-strand break repair via nonhomologous end joining (2); positive regulation of double-strand break repair via nonhomologous end joining (6)
Aspect: biological process
Evidence codes: IMP mutant phenotype

Genes annotated directly (1):
- RTT109 (H3 histone acetyltransferase RTT109): involved in, IMP PMID:18036332; IMP PMID:27222517

Further genes annotated to more specific terms (8):
CDC13, PPH3, SPP382, HMO1, CDC28, STN1, PSY2, TEN1
